Relations of Homo sapiens AS3MT in curated interaction databases, through Pathway Commons

AS3MT interacts with CUL3 (BioGRID) [PMID 35563538]; HNF4A (BIND) [PMID 14988562]; LEPR (BioGRID) [PMID 33961781]; RHOU (BioGRID) [PMID 26598620]; TCF15 (BioGRID) [PMID 33961781]; TRIM67 (BioGRID) [PMID 36215168].